Phenotype: increased duration of mitotic cell cycle
Species: Schizosaccharomyces pombe
Database: PomBase single-locus phenotype annotations
Description: A cellular process phenotype in which the duration of the entire mitotic cell cycle is longer than normal.
Identifier: FYPO:0005955
Synonyms: increased duration of mitotic cell cycle during vegetative growth; prolonged mitotic cell cycle
Parent terms: is a abnormal mitotic cell cycle

Genes whose perturbation gives this phenotype (2):
- clp1 (Cdc14 family protein phosphatase Clp1): clp1delta (deletion, Other) PMID:28103117
- pab1 (serine/threonine protein phosphatase PP2A regulatory subunit B-55 Pab1): pab1delta (deletion, Other) PMID:28103117
